multiple mitochondrial dysfunctions syndrome 4
Rattus norvegicus, Rat Genome Database disease ontology annotations

A multiple mitochondrial dysfunctions syndrome that is characterized by normal development for the first months of life, followed by progressive loss of motor and social skills with hypotonia, spasticity, and nystagmus, resulting in death in early childhood, and has material basis in autosomal recessive inheritance of homozygous or compound heterozygous mutation in the iron-sulfur cluster assembly 2 gene on chromosome 14q24.

Identifier: DOID:0080136
Synonyms: ISCA2-related condition; MMDS4
Parent terms: is a autosomal recessive disease; is a multiple mitochondrial dysfunctions syndrome
Evidence codes: ISO sequence orthology

Genes annotated directly (1):
- Isca2 (iron-sulfur cluster assembly 2): ISO from OMIM; ISO from ClinVar PMID:25539947
